Transcription factor: F19F10.1 (ETS domain-containing protein)
Organism: Caenorhabditis elegans
Source: TF2DNA, genes with a predicted binding site upstream (part 2 of 4)

Predicted targets, continued:
F11E6.9, F11G11.14, F12E12.2, F13A2.1, F13A2.10, F13A2.2, F13A2.3, F13A2.4, F13A2.5, F13A2.6, F13A7.12, F13A7.14, F13B12.1, F13B12.3, F13B12.6, F13B12.7, F13B6.3, F13C5.2, F13C5.3, F13D11.4, F13D12.5, F13D12.8, F13D2.1, F13E6.1, F13E9.11,
F13E9.13, F13E9.16, F13E9.19, F13E9.9, F13G3.6, F13G3.7, F13H10.1, F13H10.3, F13H10.6, F13H6.4, F13H8.1, F13H8.6, F13H8.8, F14B4.1, F14B6.2, F14B6.4, F14B8.4, F14B8.5, F14D2.11, F14D2.14, F14D2.15, F14D2.8, F14D7.1, F14D7.12, F14D7.2,
F14D7.3, F14D7.8, F14E5.8, F14F3.4, F14F7.4, F14F7.5, F14F8.8, F14F8.9, F14F9.2, F14F9.4, F14F9.5, F14F9.6, F14H12.3, F14H12.7, F14H12.8, F14H3.12, F14H3.15, F14H3.5, F15A4.10, F15A4.2, F15A4.5, F15A8.1, F15B10.3, F15B9.10, F15B9.11,
F15B9.8, F15D3.4, F15D3.5, F15D3.9, F15D4.6, F15E6.10, F15E6.3, F15E6.6, F15E6.9, F15G9.1, F15G9.2, F15H10.12, F16B12.5, F16B12.6, F16B12.7, F16B4.2, F16B4.3, F16B4.4, F16B4.5, F16B4.7, F16C3.4, F16D3.6, F16F9.4, F16G10.13, F16G10.14,
F16G10.2, F16G10.3, F16G10.7, F16G10.8, F16G10.9, F16H6.5, F16H6.8, F17A9.4, F17C11.1, F17C11.11, F17C11.12, F17C11.6, F17C8.3, F17C8.6, F17C8.9, F17E9.15, F17E9.5, F17H10.1, F17H10.4, F18A1.1, F18A11.3, F18C5.10, F18C5.5, F18E3.12, F18E3.13,
F18G5.5, F19B10.1, F19B10.11, F19B10.6, F19B2.5, F19B2.7, F19B6.3, F19C6.2, F19C6.3, F19C7.2, F19C7.3, F19C7.4, F19C7.5, F19C7.6, F19C7.8, F19D8.2, F19F10.1, F19F10.11, F19F10.8, F19G12.1, F19G12.10, F19G12.3, F19G12.8, F19H6.5, F20A1.2,
F20A1.6, F20A1.8, F20B6.4, F20B6.6, F20D1.3, F20D6.11, F20D6.12, F20D6.5, F20D6.8, F20D6.9, F20G2.1, F20G2.3, F20H11.1, F21A3.11, F21A3.2, F21A3.4, F21C10.11, F21C10.13, F21C10.3, F21C10.6, F21C3.6, F21C3.7, F21D12.2, F21D5.4, F21D5.5,
F21D5.7, F21D5.9, F21D9.1, F21D9.3, F21D9.4, F21E9.6, F21F3.2, F21F3.4, F21F3.6, F21F8.5, F21G4.3, F21G4.5, F21H12.2, F21H12.3, F21H7.12, F22B3.10, F22B3.7, F22B5.10, F22B5.5, F22B5.6, F22B7.3, F22B7.9, F22D3.4, F22D3.5, F22D6.15,
F22D6.8, F22D6.9, F22E12.1, F22E12.3, F22E5.1, F22E5.11, F22E5.12, F22E5.13, F22E5.2, F22E5.6, F22F1.3, F22F4.5, F22F7.2, F22G12.4, F22H10.2, F22H10.4, F22H10.5, F23B2.10, F23C8.3, F23C8.7, F23D12.1, F23D12.10, F23D12.11, F23D12.2, F23F1.5,
F23G4.1, F23H12.5, F25A2.1, F25B4.7, F25B5.3, F25B5.5, F25B5.6, F25D1.5, F25E2.3, F25E5.2, F25E5.8, F25H2.7, F25H8.2, F26A1.4, F26A1.8, F26A3.1, F26B1.1, F26B1.5, F26C11.3, F26D10.13, F26D11.12, F26D11.2, F26D2.15, F26D2.16, F26E4.4,
F26E4.7, F26F12.3, F26F12.4, F26F2.1, F26F2.13, F26F2.2, F26F2.4, F26F2.5, F26F2.7, F26F2.9, F26F4.2, F26F4.5, F26F4.6, F26F4.8, F26G1.1, F26G1.2, F26G1.3, F26G5.1, F26H11.8, F27B3.5, F27B3.6, F27B3.7, F27B3.8, F27C1.13, F27C1.4,
F27C8.3, F27D4.6, F27D4.7, F27D9.12, F27D9.3, F27D9.7, F27E5.3, F27E5.5, F27E5.7, F27E5.8, F28A10.10, F28A10.8, F28A10.9, F28B1.2, F28B1.4, F28B1.5, F28B12.6, F28B3.10, F28B3.6, F28B4.4, F28C1.1, F28C1.3, F28C10.1, F28C10.3, F28C10.4,
F28C6.5, F28E10.4, F28E10.5, F28F5.4, F28F5.6, F28F8.7, F28F8.9, F28F9.3, F28G4.3, F28G4.4, F28H1.5, F28H6.4, F28H6.6, F28H6.7, F28H6.8, F29A7.3, F29A7.4, F29A7.5, F29A7.6, F29A7.8, F29B9.11, F29B9.5, F29B9.7, F29C12.6, F29C6.1,
F29D10.1, F29D10.3, F29G6.1, F29G9.1, F30A10.13, F30A10.15, F30A10.2, F30F8.10, F30H5.5, F31A3.3, F31A3.5, F31B12.4, F31B9.2, F31B9.4, F31D4.5, F31D5.2, F31E3.12, F31E3.2, F31E3.6, F31E8.4, F31E8.5, F31F4.11, F31F6.2, F32A11.1, F32A5.4,
F32A7.8, F32B4.2, F32B4.5, F32B5.2, F32B5.7, F32D1.7, F32D8.12, F32D8.13, F32D8.3, F32D8.4, F32E10.5, F32E10.8, F32E10.9, F32G8.2, F32G8.3, F32H2.12, F32H2.6, F32H2.7, F32H5.1, F33A8.7, F33C8.2, F33C8.4, F33D11.1, F33D11.10, F33D4.4,
F33D4.6, F33E11.3, F33G12.3, F33G12.7, F33H12.1, F33H2.6, F34D10.3, F34D10.8, F34D6.1, F34H10.2, F34H10.5, F35A5.1, F35A5.8, F35B3.1, F35B3.7, F35C11.2, F35C11.3, F35C11.4, F35C11.6, F35C5.3, F35C5.4, F35C8.8, F35D11.4, F35D2.1, F35D2.6,
F35E12.10, F35E12.2, F35E12.6, F35E12.9, F35E2.8, F35E8.1, F35E8.10, F35E8.13, F35E8.2, F35E8.6, F35F10.4, F35F10.6, F35F11.2, F35G12.12, F35G12.5, F35G12.7, F35G2.1, F35H10.5, F35H12.6, F35H12.7, F35H8.1, F35H8.12, F36A2.11, F36A2.12, F36A2.14,
F36A2.9, F36A4.1, F36D1.10, F36D1.13, F36D1.14, F36D1.15, F36D1.8, F36D1.9, F36D3.1, F36D3.14, F36D3.4, F36D3.5, F36D4.1, F36D4.5, F36F12.4, F36F12.7, F36F2.8, F36G3.1, F36G3.3, F36G9.3, F36G9.7, F36H1.12, F36H1.3, F36H12.16, F36H12.17,
F36H12.3, F36H12.9, F36H2.6, F36H5.12, F36H5.13, F36H5.14, F36H5.8, F36H9.1, F36H9.4, F36H9.5, F36H9.7, F36H9.8, F37A4.1, F37A4.2, F37A4.4, F37A4.5, F37A4.6, F37A8.2, F37A8.5, F37B12.3, F37B4.10, F37C12.14, F37C12.18, F37C4.4, F37C4.7,
F37D6.3, F37D6.4, F37H8.5, F38A1.11, F38A1.15, F38A1.8, F38A1.9, F38A6.4, F38A6.5, F38B2.3, F38B2.6, F38B6.2, F38B6.7, F38C2.1, F38C2.4, F38C2.7, F38E1.10, F38E1.11, F38E1.6, F38E11.6, F38E9.1, F38G1.3, F38H12.5, F38H4.3, F39B2.3,
F39B2.5, F39C12.1, F39D8.3, F39E9.1, F39F10.2, F39F10.3, F39G3.4, F39H12.3, F40A3.2, F40A3.6, F40A3.7, F40B5.2, F40D4.12, F40E3.6, F40F11.3, F40F12.3, F40F12.9, F40F4.7, F40F8.1, F40F8.12, F40F8.4, F40F8.5, F40F9.10, F40F9.3, F40G12.11,
F40G12.2, F40G12.4, F40G12.7, F40G12.9, F40G9.17, F40G9.18, F40G9.19, F40G9.8, F40H3.1, F40H3.6, F40H6.5, F40H6.6, F41B5.1, F41B5.12, F41C3.1, F41C3.11, F41C6.2, F41C6.3, F41D3.11, F41D3.6, F41D3.7, F41D3.8, F41D3.9, F41E6.1, F41E6.7,
F41E6.8, F41F3.1, F41G3.10, F41G3.19, F41G3.20, F41G3.21, F41G3.3, F41G3.5, F41G4.4, F41G4.7, F41G4.8, F41H10.4, F41H10.9, F41H8.1, F41H8.2, F42A10.6, F42A6.5, F42A6.6, F42A8.1, F42A9.6, F42A9.8, F42A9.9, F42C5.3, F42C5.4, F42C5.5,
F42C5.9, F42E11.3, F42E8.1, F42F12.14, F42F12.4, F42G2.5, F42G4.2, F42G4.5, F42G4.6, F42G8.8, F42H10.2, F42H10.3, F43C1.7, F43C11.10, F43C11.5, F43C11.7, F43C11.8, F43C9.2, F43E2.9, F43G6.10, F43G6.4, F43G6.7, F43G6.8, F43G9.13, F44A6.4,
F44A6.5, F44B9.10, F44B9.5, F44B9.8, F44B9.9, F44D12.2, F44E2.3, F44E2.4, F44E2.6, F44E2.7, F44E5.1, F44E5.15, F44E5.2, F44E5.4, F44E5.5, F44F1.4, F44F1.6, F44F4.10, F44F4.15, F44F4.9, F44G4.3, F45C12.9, F45D11.1, F45D11.5, F45D3.1,
F45D3.2, F45E1.4, F45E10.2, F45E12.5, F45E4.5, F45E6.1, F45F2.10, F45F2.11, F45F2.9, F45G2.8, F45H10.2, F45H10.5, F46A8.5, F46A9.1, F46B3.1, F46B3.14, F46B3.9, F46B6.10, F46B6.13, F46B6.2, F46B6.4, F46B6.6, F46C3.7, F46C5.1, F46C5.10,
F46C5.7, F46C8.3, F46C8.8, F46E10.2, F46E10.3, F46F11.1, F46F11.7, F46F2.3, F46F2.5, F46F5.1, F46F5.10, F46F5.11, F46F5.14, F46G10.1, F46G10.4, F46G11.4, F46G11.6, F46H5.7, F46H6.5, F47B10.5, F47B10.6, F47B10.8, F47B10.9, F47B3.1, F47B3.2,
F47B3.3, F47B3.6, F47B3.7, F47B7.5, F47B7.6, F47B8.10, F47B8.18, F47B8.3, F47B8.4, F47B8.5, F47C12.1, F47C12.11, F47C12.12, F47C12.8, F47D12.6, F47D12.7, F47D12.9, F47E1.1, F47F2.2, F47F2.3, F47G3.1, F47G3.3, F47G3.4, F47G4.5, F47G9.4,
F47H4.2, F48C1.3, F48C1.6, F48C5.2, F48D6.4, F48E3.6, F48F5.6, F48G7.10, F48G7.12, F48G7.13, F48G7.4, F48G7.7, F48G7.9, F49B2.7, F49C12.12, F49C12.2, F49C12.3, F49C5.10, F49C5.11, F49C5.3, F49C5.5, F49C5.7, F49D11.10, F49D11.11, F49D11.3,
F49D11.4, F49D11.6, F49D11.7, F49E11.7, F49E11.8, F49E12.12, F49E12.7, F49E12.8, F49E8.7, F49F1.12, F49F1.5, F49H6.17, F49H6.5, F52B5.2, F52C12.6, F52C6.14, F52C6.2, F52C6.3, F52C6.4, F52C9.3, F52C9.5, F52D10.6, F52E1.17, F52E1.2, F52E1.3,
F52E10.3, F52E4.5, F52F12.9, F52G2.3, F52G3.1, F52H2.1, F52H2.3, F52H3.6, F53A2.11, F53A2.3, F53A9.1, F53A9.3, F53A9.6, F53A9.7, F53A9.9, F53B1.2, F53B1.8, F53B1.9, F53B2.5, F53B3.3, F53B3.5, F53B7.4, F53C11.1, F53C11.4, F53C3.1,
F53C3.3, F53C3.4, F53E10.5, F53E4.1, F53E4.2, F53F1.2, F53F1.3, F53F1.6, F53F10.1, F53F10.8, F53F4.12, F53F4.15, F53F4.16, F53F4.18, F53F4.2, F53F4.4, F53F4.7, F53F8.3, F53F8.5, F53F8.6, F53G12.13, F53G12.9, F53G2.2, F53G2.3, F53G2.8,
F53H1.4, F53H2.1, F53H2.3, F53H4.3, F53H4.4, F53H8.3, F54A3.6, F54B11.11, F54B11.5, F54B11.7, F54B3.1, F54B3.2, F54C1.1, F54C1.6, F54C1.8, F54C8.6, F54C8.7, F54C9.3, F54C9.9, F54D1.6, F54D10.4, F54D10.5, F54D10.7, F54D10.9, F54D11.4,
F54D12.1, F54D12.2, F54D12.7, F54D12.8, F54D12.9, F54D5.15, F54D5.2, F54D5.23, F54D5.3, F54D5.4, F54D5.5, F54D5.9, F54D8.6, F54E2.2, F54E2.5, F54E4.2, F54E4.3, F54E7.6, F54E7.9, F54F12.2, F54F2.9, F54F7.6, F54F7.8, F54F7.9, F54G2.1,
F54H12.4, F54H12.5, F54H12.8, F54H5.3, F55A11.1, F55A11.4, F55A11.6, F55A12.2, F55A12.6, F55A3.7, F55A4.3, F55A4.4, F55B11.2, F55B11.4, F55B11.7, F55B12.10, F55B12.2, F55C10.5, F55C12.4, F55C7.2, F55C9.14, F55C9.15, F55C9.3, F55C9.6, F55D1.1,
F55D10.4, F55D12.2, F55D12.5, F55D12.6, F55E10.1, F55E10.4, F55F10.1, F55F10.3, F55F3.4, F55F8.3, F55F8.8, F55G1.1, F55G1.15, F55G1.6, F55G1.7, F55G11.1, F55G11.10, F55G11.2, F55G11.6, F55G7.3, F55H12.3, F55H2.7, F55H2.8, F56A4.11, F56A4.12,
F56A4.5, F56A4.6, F56A8.8, F56B3.11, F56B3.3, F56B3.4, F56B3.9, F56C11.5, F56C3.10, F56C3.3, F56C3.5, F56C3.7, F56C3.8, F56C4.2, F56C9.3, F56C9.6, F56C9.8, F56D6.11, F56D6.12, F56D6.13, F56D6.6, F56F4.3, F56G4.6, F56G4.7, F56H1.3,
F56H11.2, F56H11.6, F56H6.1, F56H6.13, F56H6.2, F56H6.3, F56H6.4, F56H6.7, F56H9.6, F57B1.1, F57B10.8, F57B7.2, F57C2.4, F57C2.5, F57C7.4, F57C9.6, F57E7.4, F57F4.1, F57F4.2, F57F5.3, F57G12.2, F57G8.7, F57G9.3, F57G9.7, F57H12.5,
F57H12.6, F58A3.3, F58A3.4, F58A4.6, F58B3.4, F58B4.2, F58B4.5, F58B4.6, F58B4.7, F58D12.3, F58D2.4, F58D2.5, F58D5.2, F58D5.7, F58D5.8, F58E1.13, F58E2.2, F58E6.11, F58E6.8, F58F12.2, F58F6.5, F58F9.1, F58F9.11, F58F9.6, F58F9.9,
F58G1.13, F58G1.2, F58G1.3, F58G1.7, F58G1.8, F58G1.9, F58G6.3, F58H1.2, F58H1.7, F58H7.1, F59A1.11, F59A1.13, F59A1.16, F59A1.6, F59A2.2, F59A2.5, F59A3.12, F59A3.13, F59A3.7, F59A3.8, F59A6.10, F59A6.11, F59A6.12, F59A6.3, F59A6.4,
F59A7.11, F59B1.2, F59B1.4, F59B1.6, F59B1.8, F59B10.2, F59B10.3, F59B10.4, F59B10.5, F59B2.14, F59B2.15, F59B2.3, F59B2.9, F59C6.12, F59C6.18, F59C6.3, F59D12.3, F59E11.2, F59E11.6, F59E11.7, F59E12.3, F59E12.8, F59E12.9, F59F3.6, F59F4.3,
F59F5.3, F59F5.4, F59G1.4, F59H6.14, F59H6.3, faah-3, faah-4, fahd-1, famp-1, fan-1, far-4, far-5, farl-11, fars-1, fars-2, fars-3, fat-3, fat-4, fat-6, fath-1, fax-1, faxc-1, fbf-1, fbl-1, fbxa-1,
fbxa-10, fbxa-101, fbxa-103, fbxa-104, fbxa-105, fbxa-106, fbxa-108, fbxa-11, fbxa-111, fbxa-113, fbxa-114, fbxa-115, fbxa-116, fbxa-118, fbxa-12, fbxa-125, fbxa-126, fbxa-13, fbxa-131, fbxa-133, fbxa-135, fbxa-143, fbxa-144, fbxa-145, fbxa-147,
fbxa-150, fbxa-152, fbxa-153, fbxa-154, fbxa-158, fbxa-159, fbxa-161, fbxa-162, fbxa-164, fbxa-165, fbxa-166, fbxa-169, fbxa-17, fbxa-171, fbxa-172, fbxa-174, fbxa-179, fbxa-18, fbxa-181, fbxa-183, fbxa-184, fbxa-190, fbxa-192, fbxa-195, fbxa-197,
fbxa-199, fbxa-2, fbxa-201, fbxa-202, fbxa-203, fbxa-206, fbxa-21, fbxa-210, fbxa-213, fbxa-219, fbxa-220, fbxa-221, fbxa-222, fbxa-24, fbxa-28, fbxa-3, fbxa-31, fbxa-38, fbxa-4, fbxa-42, fbxa-45, fbxa-47, fbxa-48, fbxa-5, fbxa-54,
fbxa-58, fbxa-6, fbxa-61, fbxa-67, fbxa-7, fbxa-73, fbxa-74, fbxa-80, fbxa-81, fbxa-82, fbxa-84, fbxa-85, fbxa-88, fbxa-89, fbxa-90, fbxa-91, fbxa-92, fbxa-96, fbxb-1, fbxb-10, fbxb-100, fbxb-106, fbxb-107, fbxb-108, fbxb-115,
fbxb-116, fbxb-117, fbxb-119, fbxb-15, fbxb-19, fbxb-20, fbxb-22, fbxb-30, fbxb-31, fbxb-32, fbxb-34, fbxb-38, fbxb-41, fbxb-44, fbxb-51, fbxb-52, fbxb-56, fbxb-58, fbxb-59, fbxb-66, fbxb-67, fbxb-7, fbxb-71, fbxb-74, fbxb-75,
fbxb-76, fbxb-79, fbxb-81, fbxb-84, fbxb-85, fbxb-93, fbxb-96, fbxb-99, fbxc-10, fbxc-11, fbxc-12, fbxc-16, fbxc-20, fbxc-25, fbxc-26, fbxc-28, fbxc-31, fbxc-32, fbxc-37, fbxc-39, fbxc-40, fbxc-42, fbxc-50, fbxc-53, fbxc-54,
fbxc-7, fbxc-8, fbxc-9, fbxl-2, fbxl-3, fbxl-4, fbxo-11.2, fcp-1, fdgt-2, fdps-1, fdx-2, fecl-1, feh-1, fem-1, fem-2, fem-3, fer-1, ferl-1, fic-1, fig-1, figl-1, figo-1, fil-1, fip-2, fip-3,
fipp-1, fipr-1, fipr-11, fipr-12, fipr-13, fipr-16, fipr-17, fipr-18, fipr-19, fipr-2, fipr-21, fipr-24, fipr-25, fipr-26, fipr-6, fipr-7, fis-1, fitm-2, fkb-1, fkb-3, fkb-6, fkb-7, fkh-10, fkh-5, fkh-6,
fkh-7, fkh-9, flap-1, fld-1, flh-1, flh-2, fli-1, fln-2, flor-1, flp-1, flp-12, flp-13, flp-14, flp-16, flp-17, flp-19, flp-2, flp-21, flp-23, flp-26, flp-28, flp-3, flp-32, flp-34, flp-4,
flp-6, flp-9, flwr-1, fnci-1, fncm-1, fndc-1, fnip-2, fnta-1, fog-1, fog-3, fox-1, fozi-1, fpn-1.1, fpn-1.2, fre-1, frg-1, frm-1, frm-10, frm-5.2, frm-7, frpr-1, frpr-14, frpr-16, frpr-19, frpr-2,
frpr-21, frpr-3, frpr-4, frpr-5, frpr-7, frpr-8, frpr-9, fshr-1, fsn-1, ftr-1, fubl-1, fubl-4, fum-1, fut-2, fut-4, fut-6, fzo-1, fzr-1, fzy-1, gadr-2, gadr-3, gadr-5, gadr-6, gakh-1, gale-1,
gap-2, gar-1, gar-2, garr-1, gas-1, gasr-8, gba-2, gba-3, gba-4, gbas-1, gbf-1, gbh-1, gcc-1, gck-1, gck-2, gcl-1, gcna-1, gcp-2.3, gcs-1, gcsh-2, gcy-11, gcy-12, gcy-13, gcy-14, gcy-15,
gcy-17, gcy-18, gcy-19, gcy-20, gcy-23, gcy-29, gcy-3, gcy-31, gcy-4, gcy-5, gcy-6, gcy-8, gcy-9, gda-1, gda-2, gegf-1, gei-1, gei-13, gei-17, gei-3, gex-2, gfat-1, gfi-2, gfi-3, gfl-1,
gfm-1, gfrl-1, gid-2, gipc-1, gipc-2, git-1, gla-3, glam-2, glam-4, glam-5, glb-1, glb-10, glb-11, glb-12, glb-14, glb-17, glb-19, glb-20, glb-22, glb-25, glb-27, glb-29, glb-31, glb-33, glb-34,
glb-4, glb-6, glb-7, glct-3, glct-6, gld-4, gldi-1, gldi-10, gldi-3, gldi-7, gldi-8, glel-1, glh-1, glh-3, glit-1, gln-5, gln-6, glna-1, glna-3, glo-1, glo-3, glod-4, glr-4, glr-7, glr-8,
glrx-21, glrx-22, glrx-5, gls-1, glt-3, glt-5, gly-1, gly-12, gly-14, gly-15, gly-16, gly-2, gly-21, gly-3, gly-4, gly-6, gly-8, gmap-1, gmd-2, gmeb-3, gna-2, goa-1, gogo-1, golg-2, golg-4,
gon-14, gon-4, gop-2, gop-3, gopc-1, gos-28, got-1.3, gpa-1, gpa-10, gpa-14, gpa-16, gpa-17, gpa-18, gpa-8, gpa-9, gpaa-1, gpb-1, gpcp-2, gpd-1, gpd-2, gpd-4, gpi-1, gplb-1, gpr-1, gpx-2,
gpx-8, gras-1, grd-11, grd-12, grd-13, grd-14, grd-15, grd-16, grd-2, grd-3, grd-8, grd-9, grdn-1, grif-1, grl-1, grl-10, grl-12, grl-13, grl-15, grl-16, grl-17, grl-18, grl-22, grl-23, grl-27,
grl-29, grl-31, grl-4, grl-6, grl-7, grl-8, grl-9, grld-1, grp-1, grsp-2, gsa-1, gsk-3, gskl-1, gsp-1, gspd-1, gsr-1, gst-12, gst-14, gst-15, gst-16, gst-17, gst-19, gst-23, gst-24, gst-26,
gst-27, gst-28, gst-3, gst-31, gst-32, gst-33, gst-34, gst-35, gst-36, gst-37, gst-39, gst-4, gst-41, gst-5, gst-6, gst-7, gstk-2, gsto-1, gsy-1, gtbp-1, gtf-2A2, gtf-2F1, gtf-2F2, gtf-2H1, gtf-2H2C,
gtf-2H4, gtf-2H5, gtl-1, gtl-2, gtnt-1, gtnt-10, gtnt-12, gtnt-14, gtnt-16, gtnt-17, gtnt-2, gtnt-20, gtnt-21, gtnt-24, gtnt-25, gtnt-26, gtnt-27, gtnt-28, gtnt-3, gtnt-30, gtnt-31, gtnt-33, gtnt-36, gtnt-37, gtnt-38,
gtnt-39, gtnt-40, gtnt-41, gtnt-45, gtnt-46, gtnt-49, gtnt-5, gtnt-50, gtnt-52, gtnt-53, gtnt-56, gtnt-57, gtnt-8, gtr-1, guk-1, gur-4, gut-2, gvd-1, gyg-1, H01M10.1, H01M10.2, H02F09.2, H03E18.1, H03G16.5, H04D03.2,
H04D03.6, H04M03.11, H04M03.12, H05C05.1, H05C05.2, H05C05.4, H05L14.2, H05O09.3, H06A10.1, H06H21.11, H06H21.8, H06I04.5, H06I04.6, H08J11.2, H08J19.1, H09F14.1, H10D12.2, H10E21.4, H11E01.2, H12I19.115, H12I19.116, H12I19.8, H14A12.5, H14E04.2, H14E04.3,
H14E04.4, H14N18.2, H14N18.4, H16D19.3, H17B01.2, H18N23.2, H20J04.1, H20J04.4, H20J04.7, H21P03.10, H23N18.5, H25K10.1, H25K10.4, H25P06.5, H25P19.1, H28G03.2, H28G03.3, H29C22.1, H31B20.1, H31B20.2, H34I24.1, H34I24.2, H35B03.1, H35N09.2, H37A05.2,
H37A05.4, H38K22.4, H40L08.2, H40L08.3, H41C03.1, H41C03.2, H41C03.3, H42K12.3, haao-1, hacd-1, hach-1, hacl-1, haf-1, haf-2, haf-4, haf-6, haf-8, haf-9, hal-2, hal-3, ham-2, hap-1, hat-1, hbl-1, hbs-1,
hch-1, hcp-6, hda-11, hda-3, hda-5, hdl-1, hecw-1, hel-1, hen-1, her-1, hex-2, hex-3, hex-5, hgap-2, hgrs-1, hhat-1, hic-1, hif-1, hil-1, him-10, him-17, him-19, him-3, him-5, hinf-1,
hint-3, hir-1, his-10, his-14, his-26, his-27, his-28, his-31, his-32, his-35, his-38, his-39, his-40, his-41, his-46, his-49, his-50, his-54, his-56, his-59, his-64, his-67, his-68, his-72, his-73,
his-74, hizr-1, hlb-1, hlh-1, hlh-10, hlh-15, hlh-17, hlh-19, hlh-25, hlh-26, hlh-28, hlh-29, hlh-31, hlh-32, hlh-34, hmbx-1, hmg-1.2, hmg-12, hmg-3, hmg-4, hmg-5, hmgr-1, hmit-1.1, hmit-1.2, hmt-1,
hnd-1, homt-1, hop-1, hosl-1, hot-1, hot-2, hot-5, hot-6, hot-8, hot-9, hpa-1, hpd-1, hpk-1, hpl-1, hpl-2, hpo-11, hpo-12, hpo-15, hpo-2, hpo-25, hpo-26, hpo-27, hpo-28, hpo-29, hpo-30,
hpo-31, hpo-32, hpo-36, hpo-37, hpo-6, hpo-7, hpo-8, hpo-9, hpr-17, hprt-1, hrde-2, hrde-4, hrdl-1, hrg-10, hrg-11.3, hrg-11.4, hrg-14, hrg-3, hrg-4, hrg-5, hrg-6, hrg-7, hrpc-1, hrpf-1, hrpf-2,
hrpl-1, hrpr-1, hrpu-1, hrpu-2, hsd-1, hsd-2, hsd-3, hse-5, hsf-1, hsf-2, hsp-12.2, hsp-12.3, hsp-12.6, hsp-16.2, hsp-16.20, hsp-16.41, hsp-17, hsp-43, hsp-6, hsp-70, hsp-75, hst-3.1, htip-2, htp-3, htt-1,
htz-1, hum-1, hum-5, hum-6, hum-7, hxk-2, hxk-3, hyls-1, icd-1, icd-2, icl-1, icln-1, icmt-1, icp-1, icpp-55, idhb-1, idhg-1, idi-1, idpa-2, idpb-1, idpb-2, idpb-3, idpb-4, idpb-5, idpc-1,
idpc-2, idpc-3, idpc-4, idpp-10, idpp-12, idpp-2, idpp-3, idpp-4, idpp-5, idpp-7, idpp-8, idpp-9, ifa-1, ifa-3, ifas-3, ifd-1, ifd-2, ife-3, ife-4, ife-5, ifet-1, iff-2, ifg-1, ift-20, ift-43,
ift-74, ifta-1, ifta-2, ify-1, igcm-2, igdb-1, iglr-1, iglr-2, iglr-3, ilcr-2, ile-1, ile-2, ilkp-1, ilys-2, ilys-3, ima-1, ima-2, ima-3, imb-1, imb-2, imb-3, immp-1, immp-2, immt-2, imp-1,
imp-2, inf-1, inft-2, inpp-4B, ins-10, ins-16, ins-17, ins-19, ins-2, ins-21, ins-23, ins-25, ins-26, ins-28, ins-31, ins-32, ins-33, ins-34, ins-35, ins-36, ins-38, ins-4, ins-5, ins-6, ins-7,
ins-8, ins-9, insc-1, inso-1, ints-1, ints-4, ints-8, inx-1, inx-12, inx-13, inx-15, inx-16, inx-19, inx-2, inx-20, inx-21, inx-22, inx-5, inx-7, inx-9, ipla-2, ipla-3, ipla-4, irg-4, irg-5,
irk-1, irk-3, irld-10, irld-14, irld-15, irld-17, irld-19, irld-2, irld-20, irld-21, irld-24, irld-28, irld-29, irld-3, irld-30, irld-31, irld-37, irld-39, irld-44, irld-45, irld-46, irld-50, irld-57, irld-6, irld-60,
irld-61, irld-63, irld-64, irld-65, irld-66, irld-67, irld-7, isp-1, ist-1, isw-1, isy-1, itsn-1, ivns-1, ivph-3, jac-1, jbts-14, JC8.4, JC8.7, jmjd-1.2, jmjd-2, jmjd-3.1, jmjd-3.3, jmjd-4, jnk-1, josd-1,
jph-1, jtr-1, jun-1, K01A11.3, K01A12.3, K01A2.12, K01A2.5, K01A2.6, K01A2.9, K01A6.4, K01A6.7, K01B6.3, K01C8.2, K01D12.15, K01D12.8, K01D12.9, K01G5.10, K01H12.4, K02A2.1, K02B12.2, K02B12.6, K02B2.6, K02C4.5, K02D10.3, K02D10.8,
K02E10.4, K02E10.6, K02E10.7, K02E11.3, K02E11.6, K02E11.7, K02E11.9, K02E2.1, K02E2.7, K02E7.11, K02E7.7, K02F2.5, K02F3.2, K02F6.1, K02F6.3, K02F6.4, K02F6.5, K02F6.6, K02F6.7, K02G10.15, K02G10.5, K02H11.9, K03A11.6, K03B4.2, K03B4.6,
K03B4.9, K03B8.8, K03D3.14, K03D3.5, K03D7.8, K03H1.11, K03H1.13, K03H1.9, K03H4.2, K04A8.10, K04A8.2, K04A8.3, K04B12.2, K04C2.2, K04C2.7, K04D7.6, K04E7.1, K04F1.8, K04F1.9, K04F10.1, K04F10.3, K04F10.7, K04G2.12, K04G2.7, K04G2.9,
K04G7.1, K04H4.5, K04H8.2, K04H8.3, K05C4.10, K05C4.8, K05D4.9, K05F1.6, K05F1.8, K05F1.9, K05G3.2, K06A1.2, K06A4.10, K06A4.7, K06A5.2, K06A9.3, K06B4.4, K06B9.2, K06B9.4, K06C4.7, K06H6.1, K06H6.2, K06H6.6, K06H7.1, K06H7.2,
K06H7.7, K06H7.8, K07A1.1, K07A1.10, K07A1.17, K07A1.3, K07A1.4, K07A1.5, K07A1.6, K07A12.1, K07A12.5, K07A12.8, K07B1.4, K07B1.8, K07C11.8, K07C5.13, K07C5.3, K07D4.2, K07D4.4, K07D4.5, K07E1.1, K07E12.2, K07E3.9, K07F5.15, K07F5.16,
K07F5.8, K07G5.4, K07G5.5, K07H8.11, K07H8.12, K07H8.7, K07H8.8, K08B4.5, K08B4.7, K08B5.1, K08B5.2, K08C7.6, K08C9.1, K08C9.10, K08C9.2, K08C9.6, K08C9.9, K08D10.11, K08D10.13, K08D10.5, K08D10.9, K08D12.8, K08D8.10, K08D8.11, K08D8.4,
K08D8.9, K08D9.5, K08D9.9, K08E4.2, K08E4.4, K08E7.4, K08E7.5, K08F11.1, K08F4.3, K08F9.3, K08H10.10, K08H10.6, K08H2.3, K08H2.4, K08H2.5, K08H2.7, K09A11.1, K09A9.8, K09B3.1, K09C4.1, K09C4.6, K09C4.7, K09C4.9, K09C6.10, K09C6.6,
K09C6.9, K09C8.8, K09C8.9, K09D9.11, K09D9.12, K09D9.3, K09E2.1, K09E2.2, K09E3.2, K09E3.4, K09E3.7, K09E4.1, K09E4.4, K09E9.3, K09E9.4, K09F6.10, K09F6.3, K09F6.4, K09F6.5, K09F6.9, K09G1.3, K09H11.10, K09H11.5, K09H11.6, K09H11.9,
K09H9.1, K09H9.9, K10B4.1, K10B4.3, K10C2.2, K10C2.6, K10D11.2, K10D11.3, K10D11.4, K10D11.6, K10D2.5, K10D3.4, K10D6.3, K10F12.6, K10F12.7, K10G4.15, K10G4.16, K10G9.2, K10H10.9, K11C4.2, K11D12.13, K11D12.6, K11D12.7, K11D12.8, K11D9.3,
K11E4.1, K11E8.7, K11G9.5, K11H12.3, K11H12.4, K11H12.5, K11H12.9, K11H3.2, K11H3.3, K11H3.4, K11H3.5, K12B6.4, K12B6.6, K12B6.8, K12C11.1, K12C11.6, K12C11.7, K12D12.4, K12D12.5, K12H4.3, K12H4.5, K12H6.10, K12H6.2, K12H6.5, K12H6.7,
K12H6.8, K12H6.9, kars-1, kbp-3, kbp-4, kbp-5, kbrl-1, kca-1, kcc-2, kcc-3, kcmf-1, kcnl-1, kcnl-3, kcnl-4, ketn-1, kgb-1, kin-19, kin-2, kin-30, kin-31, kin-32, kin-36, kin-4, kin-5, kin-6,
kin-9, klf-1, klf-2, klf-3, klo-1, klp-10, klp-12, klp-17, klp-3, klp-4, klp-6, klu-2, kmo-1, knl-2, knl-3, kola-4, kqt-1, kqt-2, kqt-3, kri-1, ksr-2, kup-1, kvs-1, kvs-2, kvs-3,
kvs-4, kvs-5, kynu-1, lab-1, lab-2, lact-1, lact-2, lact-4, lact-5, lact-6, lact-9, lad-2, laf-1, lag-1, lam-1, lam-2, lap-2, larp-5, lars-1, lars-2, latd-1, lbp-1, lbp-2, lbp-5, lbp-6,
lbp-8, ldb-1, lec-10, lec-2, lec-6, lec-9, lelo-2, lem-3, lem-4, leo-1, lep-2, let-19, let-2, let-23, let-268, let-355, let-363, let-383, let-391, let-418, let-502, let-504, let-526, let-653, let-70,
let-711, let-721, let-767, let-99, lev-1, lev-8, lex-1, lfe-2, lfi-1, lgc-12, lgc-15, lgc-17, lgc-20, lgc-23, lgc-24, lgc-25, lgc-28, lgc-31, lgc-34, lgc-35, lgc-36, lgc-44, lgc-47, lgc-48, lgc-51,
lgc-54, lgc-55, lgc-56, lgc-6, lge-1, lgg-2, lgg-3, lgl-1, lgmn-1, lgx-1, lhgd-1, lias-1, lido-1, lido-11, lido-12, lido-13, lido-14, lido-15, lido-16, lido-3, lido-4, lido-5, lido-6, lido-7, lido-8,
lim-4, lin-1, lin-11, lin-18, lin-24, lin-25, lin-28, lin-29, lin-31, lin-32, lin-37, lin-38, lin-40, lin-42, lin-44, lin-45, lin-53, lin-54, lin-59, lin-61, lin-66, lin-7, lin-9, linc-29, lipl-3,
lipl-5, lipl-8, lips-10, lips-11, lips-12, lips-13, lips-15, lips-16, lips-2, lips-6, lips-8, lipt-1, lir-1, lir-3, lit-1, lmd-3, lmd-5, lmtr-3, lmtr-5, lntl-1, lon-2, lon-8, lonp-2, lotr-1, lpd-2,
lpd-3, lpd-5, lpd-8, lpd-9, lpl-1, lpr-6, lpr-7, lrch-1, lrk-1, lron-1, lron-11, lron-12, lron-14, lron-2, lron-3, lron-5, lron-6, lron-8, lrp-2, lrpr-1, lrr-1, lsm-1, lsm-5, lsm-6, lst-2,
lst-4, lsy-13, lsy-2, ltah-1.1, ltah-1.2, ltd-1, luc-7L3, lurp-1, lurp-2, lurp-3, lury-1, lys-3, lys-7, lys-8, lyst-1, M01A12.4, M01B12.4, M01D7.9, M01E5.2, M01E5.3, M01F1.8, M01F1.9, M01G12.10, M01G12.14, M01G12.2,
M01G12.7, M01G5.1, M01H9.2, M01H9.5, M02A10.1, M02B1.3, M02B7.7, M02D8.3, M02D8.5, M02F4.1, M02F4.2, M03A1.3, M03A1.8, M03A8.3, M03B6.1, M03B6.4, M03C11.1, M03C11.6, M03C11.9, M03D4.4, M03E7.2, M03E7.3, M04B2.4, M04C3.1, M04C3.5,
M04C7.3, M04C9.1, M04C9.2, M04D5.1, M04D5.4, M04G7.1, M04G7.2, M05B5.1, M05B5.3, M05B5.7, M05D6.9, M106.2, M106.3, M106.8, M110.10, M110.3, M110.9, M116.1, M116.2, M116.5, M117.4, M142.8, M162.15, M162.7, M163.5,
M163.6, M163.9, M176.10, M18.6, M195.2, M195.4, M199.2, M199.7, M199.9, M28.10, M28.2, M28.4, M28.9, M57.1, M57.3, M6.4, M60.6, M7.12, M70.2, M70.3, M88.4, maa-1, mab-20, mab-21, mab-23,
mab-3, mab-5, mab-7, maco-1, madd-2, madd-3, madf-1, madf-10, madf-11, madf-2, madf-3, madf-5, madf-9, maf-1, mag-1, mage-1, magi-1, magu-1, magu-2, magu-4, mai-2, mak-1, mam-1, mam-2, mam-3
